regulation of neural precursor cell proliferation (GO:2000177)
Danio rerio, FishEnrichr library GO Biological Process 2018

Set type: genes annotated to a Gene Ontology biological process

Genes (14):
- adcyap1a (adenylate cyclase activating polypeptide 1a)
- adcyap1b (adenylate cyclase activating polypeptide 1b)
- adgrg1 (adhesion G protein-coupled receptor G1)
- cdh2 (cadherin 2, type 1, N-cadherin (neuronal))
- chd8 (chromodomain helicase DNA binding protein 8)
- dner (delta/notch like EGF repeat containing)
- gng5 (G protein subunit gamma 5)
- gper1 (G protein-coupled estrogen receptor 1)
- ihhb (Indian hedgehog signaling molecule b)
- nes (nestin)
- scrt2 (scratch family zinc finger 2)
- si:ch211-286b5
- si:dkey-204f11
- trim71 (tripartite motif containing 71, E3 ubiquitin protein ligase)
